Organism: Mus musculus
Source: Gene Ontology annotations
Aspect: biological process
Evidence codes: IBA biological aspect of ancestor; IDA direct assay; IEA electronic annotation; IGI genetic interaction; IMP mutant phenotype; ISO sequence orthology; ISS sequence or structural similarity

Genes annotated directly (18):
- Aldh7a1 (aldehyde dehydrogenase family 7, member A1): involved in, ISO
- Ap1ar (adaptor-related protein complex 1 associated regulatory protein): involved in, IEA; ISO
- Ap4m1 (adaptor-related protein complex AP-4, mu 1): involved in, ISS; IEA; ISO
- Armh3 (armadillo-like helical domain containing 3): acts upstream of or within, IMP (has input Sting1) PMID:36921576
- Coro7 (coronin 7): involved in, ISS; IEA; ISO
- Dop1a (DOP1 leucine zipper like protein A): involved in, IEA
- Dop1b (DOP1 leucine zipper like protein B): involved in, IEA
- Eps15 (EGFR pathway substrate 15): involved in, ISS; IEA; ISO
- Gbf1 (golgi-specific brefeldin A-resistance factor 1): involved in, IEA; ISO
- Gga2 (golgi associated, gamma adaptin ear containing, ARF binding protein 2): acts upstream of or within, IGI with Armh3 PMID:36921576
- Kif16b (kinesin family member 16B): involved in, IMP PMID:21238925
- Klhl20 (kelch-like 20): involved in, ISS; IBA; IEA; ISO
- Mon2: involved in, ISS
- Rab14 (RAB14, member RAS oncogene family): involved in, IMP PMID:21238925; IEA; IBA
- Slc30a6 (solute carrier family 30 (zinc transporter), member 6): acts upstream of or within, IDA PMID:11997387
- Sort1 (sortilin 1): involved in, IBA; IEA; ISO
- Sys1 (SYS1 Golgi-localized integral membrane protein homolog (S. cerevisiae)): involved in, IBA
- Wipi1 (WD repeat domain, phosphoinositide interacting 1): involved in, ISO

GO term: Golgi to endosome transport
The directed movement of substances from the Golgi to early sorting endosomes. Clathrin vesicles transport substances from the trans-Golgi to endosomes.
Identifier: GO:0006895
Synonyms: Golgi to endosome vesicle-mediated transport; TGN to endosome transport; trans-Golgi to endosome transport
Parent terms: is a post-Golgi vesicle-mediated transport; is a cytosolic transport
